# FGFR1 mutant receptor activation

Organism: Homo sapiens
Source: Harmonizome dataset Reactome Pathways 2024
Set type: pathway
Association: protein-pathway associations from curated pathways
Measurement: association by literature curation

Genes (31):
- BCR (BCR activator of RhoGEF and GTPase)
- GRB2 (growth factor receptor bound protein 2)
- PIK3CA (phosphatidylinositol-4,5-bisphosphate 3-kinase catalytic subunit alpha)
- FGF20 (fibroblast growth factor 20)
- FGF2 (fibroblast growth factor 2)
- FGF9 (fibroblast growth factor 9)
- FGF23 (fibroblast growth factor 23)
- STAT1 (signal transducer and activator of transcription 1)
- CEP43 (centrosomal protein 43)
- LRRFIP1 (LRR binding FLII interacting protein 1)
- CNTRL (centriolin)
- BAG4 (BAG cochaperone 4)
- FGF5 (fibroblast growth factor 5)
- FGFR1OP2 (FGFR1 oncogene partner 2)
- GAB2 (GRB2 associated binding protein 2)
- ERLIN2 (ER lipid raft associated 2)
- STAT3 (signal transducer and activator of transcription 3)
- FGF17 (fibroblast growth factor 17)
- FGF8 (fibroblast growth factor 8)
- STAT5A (signal transducer and activator of transcription 5A)
- FGFR1 (fibroblast growth factor receptor 1)
- MYO18A (myosin XVIIIA)
- FGF6 (fibroblast growth factor 6)
- CUX1 (cut like homeobox 1)
- FGF4 (fibroblast growth factor 4)
- PIK3R1 (phosphoinositide-3-kinase regulatory subunit 1)
- FGF1 (fibroblast growth factor 1)
- CPSF6 (cleavage and polyadenylation specific factor 6)
- ZMYM2 (zinc finger MYM-type containing 2)
- TRIM24 (tripartite motif containing 24)
- STAT5B (signal transducer and activator of transcription 5B)

Link: https://reactome.org/PathwayBrowser/#/R-HSA-1839124
